SNORA11D (Homo sapiens): relations recorded in curated interaction databases

SNORA11D interacts with SIRT7 (BioGRID) [PMID 26867678].